# HT55

Organism: Homo sapiens
Source: Harmonizome dataset COSMIC Cell Line Gene CNV Profiles
Set type: cell line
Association: gene-cell line associations by copy number variation of gene across cell lines
Measurement: copy number variation by microarray

High copy number (96):
CRNKL1, RALGAPA2, INSM1, ERGIC3, SPAG4, RBM12, FER1L4, ROMO1, CPNE1, DLGAP4, NFS1, RBM39, NORAD, AAR2, EPB41L1, C20orf173, GDF5-AS1, PROCR, CNBD2, GDF5, EIF6, SCAND1, SACK1C, MMP24OS, MMP24,
PHF20, CEP250, EDEM2, SPO11, RAE1, MIR4325, RBM38, TRPC4AP, MTRNR2L3, MIR499B, MIR499A, FAM209A, BMP7, MIR5095, GSS, FAM209B, PCK1, RTF2, ZBP1, GCNT7, ACSS2, SCARNA15, CTCFL, MYH7B, MIR4532,
NCOA6, TP53INP2, L3MBTL1, HMGB3P1, SGK2, RAB22A, TFAP2C, AURKA, GGT7, PMEPA1, SRSF6, CIMIP1, MIMS2, PIGU, MYBL2, PRELID3B, STX16, PPP4R1L, NELFCD, ZNF831, SLMO2-ATP5E, ATP5F1E, CASS4, VAPB, APCDD1L,
GNAS, GTSF1L, CSTF1, IFT52, NPEPL1, APCDD1L-DT, TUBB1, CTSZ, TOX2, MIR296, MIR298, GNAS-AS1, MC3R, SNORD56, CBLN4, DOK5, CYP24A1, MIR4756, SUMO1P1, BCAS1, PFDN4

Low copy number (11):
- NF1 (neurofibromin 1)
- PRKACB (protein kinase cAMP-activated catalytic subunit beta)
- JUN (Jun proto-oncogene, AP-1 transcription factor subunit)
- FGGY (FGGY carbohydrate kinase domain containing)
- HSD52 (uncharacterized LOC729467)
- ATL1 (atlastin GTPase 1)
- NIN (ninein)
- SAV1 (salvador family WW domain containing protein 1)
- LINC00583 (long independently transcribed non-coding RNA 583)
- NFIB (nuclear factor I B)
- RBFOX1 (RNA binding fox-1 homolog 1)
